Organism: Homo sapiens
Source: Harmonizome dataset CTD Gene-Disease Associations
Set type: disease
Association: gene-disease associations by manual literature curation
Measurement: association by literature curation

Genes (315):
SHH, RGS2, GDNF, ATP13A2, PRKN, DRD2, PRL, SLC22A2, DRD1, KCNH2, TH, FOS, BCL2, BDNF, BAX, CASP3, CYP2D6, ABCB1, TNF, CYP3A4, CAT, EGR1, MAPK1, NOS2, HTR2C,
MAPK3, AKT1, MAPK8, CYP1A2, IL6, SLC6A3, TP53, NR3C1, SNCA, DDIT3, PENK, GAD1, JUN, SOD1, RELA, PPP1R1B, HTR2A, NFKB1, CCND1, GSK3B, SOD2, FAS, CYP2C19, HTR1A, CDK5,
SLC6A4, HMOX1, IFNG, DRD3, CYP3A5, ABCG2, CASP8, BCL2L1, MTOR, GSTP1, ACHE, SLC18A2, CASP7, CYP2E1, CAMK2A, DDC, CYP2C9, CASP1, ALDH1A1, MYC, GFAP, ADORA2A, COMT, IL1B, CNR1,
FOSB, NUPR1, CTSL, KCNJ6, CDKN1A, ERN1, PTGS2, BNIP3, CCL2, CREB1, MAOB, INS, TGFB1, GSTM1, DUSP1, CYCS, NR1I2, CTNNB1, GSR, MAPK9, EIF2AK3, VEGFA, MAOA, UBC, IGF1,
TAGLN, XBP1, BMP4, MAPK14, HSPA5, AVP, DRD4, GPX1, ICAM1, ODC1, APP, PDYN, GCLC, GAP43, GNAI2, ADRB1, STAT3, NOS1, CASP9, DBH, RELN, PARK7, CYP1A1, CRH, RRM2,
PF4, PARP1, CXCL8, EIF4EBP1, HSPA8, TFAP2A, ATF3, CASP12, HERPUD1, NFE2L2, PTK2B, LEP, GAD2, GRIN1, PLA2G4A, FASN, EIF2B4, CALM1, IL2, F2, GSTO1, ANXA2, UCHL1, MAP2K6, KCNJ5,
GRIA2, NQO1, ACO2, PPARG, KCNJ3, GDPD3, CYP2B6, SLC22A5, GCLM, IL10, PDE4B, FSHB, NPY, OPRM1, NOS3, BAK1, ABCC2, JUNB, HRH1, GAPDH, PDE1B, SLC22A1, ENO1, HSPE1, E2F1,
EFNB1, ABCC1, VGF, MAPT, BCHE, ATF4, SERPINE1, GNAS, GPT, DDIT4, MMP9, FCGR2B, STAT4, UCP2, IL1A, PDK4, SQSTM1, S100A9, HSP90AA1, TAC1, UBB, EFNB3, PRKCD, ARC, NFKBIA,
ATP2A2, GSTA4, TNFAIP3, GADD45A, S100A8, CAMK4, HSPD1, ASNS, RET, TPI1, CCND3, SLC2A1, WIPI1, SLC17A6, ATP1A1, CD36, HSPA1B, FADS2, CYP11A1, ASAH1, GDF15, BAD, ABCC3, PCNA, MFGE8,
POMC, VIM, ALB, NAMPT, TPH2, HRAS, UGT2B17, MCL1, CEBPB, CTSB, GRIN2A, ENO3, GRIN2B, ADIPOQ, COX6B1, MAG, OXT, NRG1, CHGA, GMFB, FKBP5, PLCXD1, MPO, MEF2C, KCNA5,
CTSD, RPS6KB1, CYP2C8, BIRC5, LPL, FOLR1, AIFM1, ADORA1, TNFRSF10B, ATP5F1D, LHB, PRNP, CHAT, SLC13A2, PNOC, PPBP, ABCC4, PTGS1, EFNA1, EIF2A, TUBB, VPS41, HSPA9, GAL, WEE1,
ST13, CALR, MAP2, GRIA1, MMP2, GABRA1, COX7A2L, ADRB2, CCNB1, GSK3A, CRIP1, UCP1, COL1A1, HMGCR, SIRT1, CCK, CALM2, EPO, ACSL6, CDK2, SLC22A7, LDLR, CYBB, ABCB11, TTL,
ANXA5, PCDH7, SRGN, GSTA3, NR1D1, INHBE, KCNN2, NBN, PRDX1, MAP2K1, SNRNP25, TXN, UGT1A1, COX5A, S100B

Gene set: Parkinson Disease, Secondary
Link: http://ctdbase.org/detail.go?type=disease&acc=MESH:D010302
